Organism: Homo sapiens
Source: Harmonizome dataset GO Biological Process Annotations
Set type: biological process
Association: gene-biological process associations from curated gene annotations
Measurement: association by literature curation

Genes (11):
- ADA (adenosine deaminase)
- AURKB (aurora kinase B)
- BCL10 (BCL10 immune signaling adaptor)
- BCL6 (BCL6 transcription repressor)
- CD74 (CD74 molecule)
- FOXP1 (forkhead box P1)
- HSH2D (hematopoietic SH2 domain containing)
- IL2 (interleukin 2)
- IRS2 (insulin receptor substrate 2)
- MIF (macrophage migration inhibitory factor)
- NOC2L (NOC2 like nucleolar associated transcriptional repressor)

Gene set: negative regulation of b cell apoptotic process
Any process that stops, prevents, or reduces the frequency, rate, or extent of B cell apoptotic process. (Gene Ontology, GO_0002903)
Link: http://amigo.geneontology.org/amigo/term/GO:0002903
